# Lodder-Merla syndrome type 1 with impaired intellectual development and cardiac arrhythmia

Organism: Xenopus tropicalis
Source: Alliance of Genome Resources disease annotations
Evidence codes: IEA electronic annotation

A syndrome that is characterized by delayed psychomotor development, severe intellectual disability with poor or absent speech, and bradycardia and/or cardiac sinus arrhythmias and that has material basis in homozygous or compound heterozygous mutation in the GNB5 gene on chromosome 15q21.

Associated genes (1):
- gnb5 (guanine nucleotide binding protein (G protein), beta 5): implicated via orthology, IEA based on GNB5 (Hsa)

Identifier: DOID:0081008
Synonyms: GNB5-related intellectual disability-cardiac arrhythmia syndrome; IDDCA; intellectual developmental disorder with cardiac arrhythmia
Parent terms: is a autosomal recessive disease; is a intellectual disability; is a syndrome; is a Cardiac Arrhythmias; is a Psychomotor Disorders
